microRNA set: GO0006810 transport
Species: Mus musculus
Database: miEAA, miRWalk GO mature

microRNAs (49):
mmu-let-7b-5p, mmu-miR-101a-3p, mmu-miR-122-5p, mmu-miR-124-3p, mmu-miR-133a-3p, mmu-miR-136-5p, mmu-miR-140-5p, mmu-miR-149-5p, mmu-miR-155-5p, mmu-miR-15a-5p, mmu-miR-16-5p, mmu-miR-17-5p, mmu-miR-181a-5p, mmu-miR-181b-5p, mmu-miR-190a-5p, mmu-miR-19b-3p, mmu-miR-1a-3p, mmu-miR-205-5p, mmu-miR-210-3p, mmu-miR-223-3p, mmu-miR-23b-3p, mmu-miR-24-3p, mmu-miR-26a-5p, mmu-miR-27a-3p, mmu-miR-27b-3p,
mmu-miR-296-5p, mmu-miR-297a-5p, mmu-mir-29a, mmu-miR-29b-3p, mmu-miR-29c-3p, mmu-miR-301b-3p, mmu-miR-30a-3p, mmu-miR-30a-5p, mmu-miR-30e-5p, mmu-miR-324-3p, mmu-miR-33-5p, mmu-miR-340-5p, mmu-miR-34b-5p, mmu-miR-362-5p, mmu-miR-425-5p, mmu-miR-451a, mmu-miR-541-5p, mmu-miR-665-3p, mmu-miR-706, mmu-miR-709, mmu-miR-758-3p, mmu-miR-7b-5p, mmu-miR-9-5p, mmu-miR-96-5p
